# nucleophagy

Organism: Mus musculus
Source: Gene Ontology annotations
Aspect: biological process
Evidence codes: IBA biological aspect of ancestor

A form of autophagy, by which damaged or non-essential parts of the nucleus, or even an entire nucleus is degraded.

Genes annotated directly: involved in, IBA (5):
Atg3, Wdr45, Wdr45b, Wipi1, Wipi2

Further genes annotated to more specific terms (18):
- Atg4b (autophagy related 4B, cysteine peptidase)
- Atg9a (autophagy related 9A)
- Ulk3 (unc-51-like kinase 3)
- Atg2a (autophagy related 2A)
- Ulk2 (unc-51 like kinase 2)
- Ulk1 (unc-51 like kinase 1)
- Atg12 (autophagy related 12)
- Rb1cc1 (RB1-inducible coiled-coil 1)
- Atg4a (autophagy related 4A, cysteine peptidase)
- Atg2b (autophagy related 2B)
- Atg7 (autophagy related 7)
- Atg13 (autophagy related 13)
- Atg4c (autophagy related 4C, cysteine peptidase)
- Snx30 (sorting nexin family member 30)
- Atg4d (autophagy related 4D, cysteine peptidase)
- Snx7 (sorting nexin 7)
- Atg9b (autophagy related 9B)
- Atg5 (autophagy related 5)

Identifier: GO:0044804
Synonyms: autophagy of nucleus
Parent terms: is a macroautophagy
Child terms with annotated genes: piecemeal microautophagy of the nucleus (18)
